Gene set: Vitamin E
Species: Homo sapiens
Database: Harmonizome dataset dbGAP Gene-Trait Associations
Description: A chromanol that is chroman-6-ol which is substituted at position 2 by a methyl group and (also at position 2) either a saturated or a triply-unsaturated hydrocarbon chain consisting of three isoprenoid units. (Chemical Entities of Biological Interest Ontology, CHEBI_33234)
Set type: trait
Association: gene-trait associations curated from genetic association studies
Measurement: genetic association by data aggregation from genome-wide association and other genetic association studies

Genes (7):
ZPR1 CYP4F2 SCARB1 NKAIN3 BRAF P3H3 SLC6A1
